microRNA set: WP337 Glycolysis and Gluconeogenesis
Species: Rattus norvegicus
Database: miEAA, miRWalk Pathways mature

microRNAs (1):
rno-miR-122-5p
